Organism: Homo sapiens
Source: Gene Ontology annotations
Aspect: biological process
Evidence codes: IEA electronic annotation

Genes annotated directly (3):
- PSEN1 (presenilin 1): involved in, IEA
- ADAM10 (ADAM metallopeptidase domain 10): involved in, IEA
- CAPN2 (calpain 2): involved in, IEA

GO term: protein catabolic process at postsynapse
The chemical reactions and pathways resulting in the breakdown of a protein at a postsynapse.
Identifier: GO:0140249
Parent terms: is a protein catabolic process at synapse
